Organism: Homo sapiens
Source: Harmonizome dataset DisGeNET Gene-Phenotype Associations
Set type: phenotype
Association: gene-phenotype associations curated from genetic association studies
Measurement: genetic association by data aggregation from genome-wide association and other genetic association studies

Genes (260):
ACACA, ACADM, ACE, ACKR1, ACTB, ACVR2B, ADGRB2, ADIPOQ, ADRB1, AGT, AHR, AKT1, ALB, ANGPTL4, ANPEP, ATF7IP, ATIC, ATP2A1, ATP2A2, ATR, ATRIP, AZGP1, BARD1, BDNF, BECN1,
BMPR1A, BMS1, BNIP3, BRAF, CALR, CASP3, CASP8, CBLL2, CCK, CCL11, CCL2, CD27, CD68, CDC73, CDH6, CEACAM5, CENPE, CEP152, CFTR, CIDEA, CLEC1B, CNTF, CNTNAP1, COL11A2, COL12A1,
COL1A1, COL5A1, COL5A2, COL6A1, COL6A2, COL6A3, CPAP, CRH, CRP, CSF2, CSH1, CSH2, CUL4B, CXCL16, CXCL8, DCD, DDX42, DDX53, DNER, EGFR, EGR1, EIF2AK3, EIF4A1, EIF4A2, EIF4EBP1,
ENHO, ERCC2, ERCC3, ERCC4, ERCC5, ERCC6, ERCC8, EWSR1, FASN, FBN1, FBXO32, FGF21, FGF23, FNDC5, FOXO3, FOXP3, FST, GCG, GDF11, GDF15, GFRAL, GH1, GHRL, GHSR, HDAC9,
HES1, HGF, HIF1A, HLA-G, HSP90AA1, HSPA12A, HSPA9, HSPG2, IFNG, IGF1, IGFBP6, IGFBP7, IL10, IL13, IL15, IL1A, IL1B, IL1RN, IL4, IL6, IL6ST, IL9, INHBA, INSR, JAK2,
KAT7, KITLG, KMT2C, KRAS, KRT10, LBP, LCN2, LEP, LEPR, LIF, LIPA, LIPE, LMNA, LPIN1, LPIN2, LPL, LRPPRC, MAFB, MC3R, MC4R, MDK, MECP2, MPL, MSTN, MT-CO1,
MT-CO2, MT-CO3, MT-ND1, MT-ND4, MT-ND5, MT-ND6, MTOR, MUL1, MYOG, NALCN, NARS1, NBN, NDP, NMU, NOS2, NPY, NUP98, PAK1, PARP1, PAX7, PCNT, PDE4B, PDE4D, PECAM1, PEG3,
PLA2G6, PLIN1, PLK4, PNPLA2, POLG, PPARA, PPARG, PRKAA1, PRKAA2, PRKAB1, PRKN, PTEN, PTGS2, PTH, PTHLH, PTK2B, PYY, RBBP8, REN, RMC1, RPS27A, RRM2B, RYR1, S100A1, SAT1,
SCNN1A, SCNN1B, SCNN1G, SELP, SENP3, SERPINA1, SH3BP4, SHOX2, SIRPA, SIRT6, SLC25A4, SLC39A14, SLC39A4, SLC52A2, SLC52A3, SLC6A8, SLC9A6, SMUG1, SNU13, SOCS3, SPNS1, SPP1, SQSTM1, STAT3, STAT5A,
SUCLA2, TET2, TGFA, TGFB1, TICAM1, TIMP1, TLR3, TLR4, TLR7, TLR9, TNF, TNFRSF12A, TNFRSF1A, TNFSF13B, TNFSF14, TP53, TRAIP, TRIM37, TRIM63, TRIM69, TRPV4, TSC22D4, TTR, TWIST1, TYMP,
UBC, UCP1, UNC80, VCP, VDR, VEGFA, WT1, YIPF1, ZFP36, ZNF185

Set: Cachexia
Severe weight loss, wasting of muscle, loss of appetite, and general debility related to a chronic disease. (Human Phenotype Ontology, HP_0004326)
Link: https://www.disgenet.org/browser/0/1/0/C0006625
